Disease: Joubert syndrome 31
Species: Homo sapiens
Database: Alliance of Genome Resources disease annotations
Description: A Joubert syndrome that has material basis in homozygous or compound heterozygous mutation in the CEP120 gene on chromosome 5q23.
Identifier: DOID:0080277
Synonyms: JBTS31
Parent terms: is a Joubert syndrome
Evidence codes: IAGP association of genotype and phenotype

Associated genes (1):
- CEP120 (centrosomal protein 120): implicated, IAGP
